immunodeficiency, developmental delay, and hypohomocysteinemia
Rattus norvegicus, Rat Genome Database disease ontology annotations

An autosomal dominant intellectual developmental disorder characterized by immunodeficiency, mildly delayed psychomotor development, poor overall growth from infancy, and hypohomocysteinemia that has material basis in heterozygous mutation in the NFE2L2 gene on chromosome 2q31.

Identifier: DOID:0070747
Synonyms: IMDDHH
Parent terms: is a autosomal dominant intellectual developmental disorder; is a primary immunodeficiency disease; is a Developmental Disabilities; is a amino acid metabolic disorder
Evidence codes: ISO sequence orthology

Genes annotated directly (1):
- Nfe2l2 (NFE2 like bZIP transcription factor 2): ISO from OMIM; ISO from ClinVar PMID:24130096
